microRNA set: methionine catabolic process (GO:0009087)
Species: Homo sapiens
Database: miEAA, GO Annotations indirect mature

microRNAs (42):
- hsa-miR-5698
- hsa-miR-6785-5p
- hsa-miR-4739
- hsa-miR-1249-5p
- hsa-miR-5591-5p
- hsa-miR-4716-3p
- hsa-miR-6801-5p
- hsa-miR-6870-5p
- hsa-miR-4768-5p
- hsa-miR-664a-3p
- hsa-miR-1321
- hsa-miR-7111-5p
- hsa-miR-335-5p
- hsa-miR-6825-5p
- hsa-miR-6131
- hsa-miR-485-3p
- hsa-miR-6129
- hsa-miR-6809-3p
- hsa-miR-6133
- hsa-miR-6726-5p
- hsa-miR-1343-5p
- hsa-miR-6833-3p
- hsa-miR-6797-5p
- hsa-miR-149-3p
- hsa-miR-4300
- hsa-miR-4728-5p
- hsa-miR-6127
- hsa-miR-6883-5p
- hsa-miR-4487
- hsa-miR-4723-5p
- hsa-miR-4756-5p
- hsa-miR-495-3p
- hsa-miR-920
- hsa-miR-7161-3p
- hsa-miR-3156-5p
- hsa-miR-4510
- hsa-miR-888-3p
- hsa-miR-6130
- hsa-miR-6823-5p
- hsa-miR-6794-5p
- hsa-miR-939-5p
- hsa-miR-3613-3p
